# int9L

Organism: Caenorhabditis elegans
Source: WormBase anatomy annotations

Intestinal cell

Genes expressed here (10):
- nhr-79 (Nuclear hormone receptor family member nhr-79;Nuclear receptor domain-containing protein): WBPaper00005281
- vav-1 (Protein vav;Protein vav-1): WBPaper00026850
- F53H8.3 (Major facilitator superfamily (MFS) profile domain-containing protein): WBPaper00005281
- rpl-5 (Large ribosomal subunit protein uL18): WBPaper00005281
- elt-2 (Transcription factor elt-2): WBPaper00003129
- srh-2 (G protein-coupled receptor;Serpentine Receptor, class H): WBPaper00002197
- aqp-8 (Aquaporin-9): WBPaper00041981
- mir-786 (ncRNA): WBPaper00041724
- mir-240 (ncRNA): WBPaper00041724
- hcp-3 (Histone H3-like centromeric protein hcp-3): uncertain, WBPaper00005281

Identifier: WBbt:0004347
Parent terms: is a intestinal cell
